Relations of Homo sapiens GAP43 in MSigDB transcription factor motif sets, through Pathway Commons

GAP43 has its expression controlled by AR; CRX; EN1; FOXJ2; GCM1; HNF1A; LEF1; MAFG; MAZ; NR1H4; PAX4; POU1F1; POU2F1; PRRX2; REPIN1; SP1; SREBF1; TCF3; TLX2; VSX1; ZBTB14; ZEB1.